CHD1 (chromodomain helicase DNA binding protein 1) (part 3 of 6)
Homo sapiens, GTRD 20.06

Method: at least one ChIP-seq meta-cluster of the factor in the promoter, -1000 to +100 bp from the transcription start site

Bound genes, continued:
ENSG00000250321, ENSG00000250339, ENSG00000250343, ENSG00000250344, ENSG00000250385, ENSG00000250387, ENSG00000250432, ENSG00000250448, ENSG00000250508, ENSG00000250517, ENSG00000250519, ENSG00000250538, ENSG00000250600, ENSG00000250622, ENSG00000250634, ENSG00000250654, ENSG00000250666, ENSG00000250692, ENSG00000250705, ENSG00000250762, ENSG00000250770, ENSG00000250850, ENSG00000250853, ENSG00000250913, ENSG00000250938,
ENSG00000251015, ENSG00000251107, ENSG00000251118, ENSG00000251131, ENSG00000251151, ENSG00000251193, ENSG00000251209, ENSG00000251279, ENSG00000251298, ENSG00000251396, ENSG00000251405, ENSG00000251445, ENSG00000251450, ENSG00000251535, ENSG00000251537, ENSG00000251569, ENSG00000251661, ENSG00000251680, ENSG00000252139, ENSG00000252839, ENSG00000252850, ENSG00000253125, ENSG00000253133, ENSG00000253227, ENSG00000253320,
ENSG00000253330, ENSG00000253379, ENSG00000253395, ENSG00000253428, ENSG00000253445, ENSG00000253477, ENSG00000253507, ENSG00000253535, ENSG00000253549, ENSG00000253552, ENSG00000253553, ENSG00000253563, ENSG00000253582, ENSG00000253603, ENSG00000253618, ENSG00000253633, ENSG00000253669, ENSG00000253670, ENSG00000253683, ENSG00000253688, ENSG00000253707, ENSG00000253720, ENSG00000253723, ENSG00000253771, ENSG00000253784,
ENSG00000253853, ENSG00000253893, ENSG00000253981, ENSG00000254010, ENSG00000254027, ENSG00000254080, ENSG00000254100, ENSG00000254151, ENSG00000254271, ENSG00000254286, ENSG00000254308, ENSG00000254320, ENSG00000254333, ENSG00000254454, ENSG00000254481, ENSG00000254483, ENSG00000254552, ENSG00000254553, ENSG00000254554, ENSG00000254590, ENSG00000254635, ENSG00000254670, ENSG00000254678, ENSG00000254692, ENSG00000254706,
ENSG00000254732, ENSG00000254762, ENSG00000254779, ENSG00000254791, ENSG00000254854, ENSG00000254860, ENSG00000254893, ENSG00000254929, ENSG00000254979, ENSG00000255045, ENSG00000255073, ENSG00000255093, ENSG00000255121, ENSG00000255136, ENSG00000255139, ENSG00000255145, ENSG00000255198, ENSG00000255234, ENSG00000255236, ENSG00000255254, ENSG00000255270, ENSG00000255292, ENSG00000255315, ENSG00000255330, ENSG00000255339,
ENSG00000255409, ENSG00000255432, ENSG00000255439, ENSG00000255441, ENSG00000255507, ENSG00000255508, ENSG00000255513, ENSG00000255517, ENSG00000255568, ENSG00000255581, ENSG00000255663, ENSG00000255725, ENSG00000255790, ENSG00000255835, ENSG00000255864, ENSG00000255872, ENSG00000255921, ENSG00000255933, ENSG00000255966, ENSG00000255992, ENSG00000256028, ENSG00000256030, ENSG00000256044, ENSG00000256073, ENSG00000256083,
ENSG00000256108, ENSG00000256128, ENSG00000256206, ENSG00000256248, ENSG00000256377, ENSG00000256407, ENSG00000256500, ENSG00000256514, ENSG00000256582, ENSG00000256591, ENSG00000256594, ENSG00000256632, ENSG00000256633, ENSG00000256646, ENSG00000256681, ENSG00000256742, ENSG00000256825, ENSG00000256847, ENSG00000256861, ENSG00000256917, ENSG00000256950, ENSG00000256966, ENSG00000257052, ENSG00000257065, ENSG00000257126,
ENSG00000257135, ENSG00000257155, ENSG00000257191, ENSG00000257221, ENSG00000257230, ENSG00000257252, ENSG00000257303, ENSG00000257319, ENSG00000257327, ENSG00000257341, ENSG00000257364, ENSG00000257390, ENSG00000257433, ENSG00000257489, ENSG00000257512, ENSG00000257520, ENSG00000257545, ENSG00000257582, ENSG00000257718, ENSG00000257839, ENSG00000257921, ENSG00000257935, ENSG00000257954, ENSG00000258017, ENSG00000258048,
ENSG00000258072, ENSG00000258086, ENSG00000258101, ENSG00000258148, ENSG00000258186, ENSG00000258256, ENSG00000258285, ENSG00000258290, ENSG00000258311, ENSG00000258325, ENSG00000258384, ENSG00000258411, ENSG00000258457, ENSG00000258465, ENSG00000258469, ENSG00000258476, ENSG00000258500, ENSG00000258507, ENSG00000258529, ENSG00000258539, ENSG00000258568, ENSG00000258569, ENSG00000258592, ENSG00000258633, ENSG00000258636,
ENSG00000258648, ENSG00000258653, ENSG00000258655, ENSG00000258658, ENSG00000258674, ENSG00000258677, ENSG00000258691, ENSG00000258704, ENSG00000258728, ENSG00000258743, ENSG00000258777, ENSG00000258790, ENSG00000258813, ENSG00000258826, ENSG00000258881, ENSG00000258924, ENSG00000258952, ENSG00000258957, ENSG00000258982, ENSG00000258999, ENSG00000259053, ENSG00000259060, ENSG00000259066, ENSG00000259088, ENSG00000259115,
ENSG00000259132, ENSG00000259155, ENSG00000259162, ENSG00000259164, ENSG00000259171, ENSG00000259195, ENSG00000259205, ENSG00000259215, ENSG00000259235, ENSG00000259238, ENSG00000259251, ENSG00000259269, ENSG00000259285, ENSG00000259300, ENSG00000259347, ENSG00000259349, ENSG00000259424, ENSG00000259430, ENSG00000259467, ENSG00000259498, ENSG00000259556, ENSG00000259577, ENSG00000259595, ENSG00000259603, ENSG00000259630,
ENSG00000259635, ENSG00000259642, ENSG00000259685, ENSG00000259687, ENSG00000259700, ENSG00000259717, ENSG00000259725, ENSG00000259753, ENSG00000259755, ENSG00000259784, ENSG00000259788, ENSG00000259826, ENSG00000259843, ENSG00000259856, ENSG00000259863, ENSG00000259867, ENSG00000259899, ENSG00000259910, ENSG00000259923, ENSG00000259943, ENSG00000259953, ENSG00000259984, ENSG00000260000, ENSG00000260007, ENSG00000260018,
ENSG00000260057, ENSG00000260081, ENSG00000260093, ENSG00000260101, ENSG00000260156, ENSG00000260157, ENSG00000260159, ENSG00000260170, ENSG00000260213, ENSG00000260219, ENSG00000260233, ENSG00000260249, ENSG00000260274, ENSG00000260281, ENSG00000260282, ENSG00000260285, ENSG00000260318, ENSG00000260342, ENSG00000260352, ENSG00000260404, ENSG00000260443, ENSG00000260455, ENSG00000260475, ENSG00000260493, ENSG00000260519,
ENSG00000260526, ENSG00000260549, ENSG00000260565, ENSG00000260572, ENSG00000260584, ENSG00000260608, ENSG00000260641, ENSG00000260657, ENSG00000260669, ENSG00000260682, ENSG00000260702, ENSG00000260714, ENSG00000260729, ENSG00000260735, ENSG00000260742, ENSG00000260774, ENSG00000260778, ENSG00000260782, ENSG00000260806, ENSG00000260851, ENSG00000260860, ENSG00000260908, ENSG00000260924, ENSG00000260927, ENSG00000260944,
ENSG00000260991, ENSG00000260992, ENSG00000261002, ENSG00000261029, ENSG00000261057, ENSG00000261067, ENSG00000261071, ENSG00000261130, ENSG00000261202, ENSG00000261220, ENSG00000261226, ENSG00000261242, ENSG00000261265, ENSG00000261319, ENSG00000261349, ENSG00000261420, ENSG00000261423, ENSG00000261431, ENSG00000261437, ENSG00000261459, ENSG00000261471, ENSG00000261485, ENSG00000261553, ENSG00000261559, ENSG00000261575,
ENSG00000261595, ENSG00000261618, ENSG00000261637, ENSG00000261647, ENSG00000261717, ENSG00000261732, ENSG00000261832, ENSG00000261884, ENSG00000261886, ENSG00000262001, ENSG00000262099, ENSG00000262294, ENSG00000262302, ENSG00000262304, ENSG00000262420, ENSG00000262481, ENSG00000262539, ENSG00000262560, ENSG00000262583, ENSG00000262587, ENSG00000262633, ENSG00000262660, ENSG00000262728, ENSG00000262810, ENSG00000262879,
ENSG00000263020, ENSG00000263063, ENSG00000263212, ENSG00000263293, ENSG00000263307, ENSG00000263366, ENSG00000263369, ENSG00000263405, ENSG00000263620, ENSG00000263627, ENSG00000263709, ENSG00000263809, ENSG00000263884, ENSG00000263917, ENSG00000263958, ENSG00000263963, ENSG00000264070, ENSG00000264148, ENSG00000264187, ENSG00000264300, ENSG00000264458, ENSG00000264538, ENSG00000264545, ENSG00000264575, ENSG00000264589,
ENSG00000264772, ENSG00000264834, ENSG00000264920, ENSG00000265008, ENSG00000265028, ENSG00000265099, ENSG00000265179, ENSG00000265257, ENSG00000265342, ENSG00000265401, ENSG00000265451, ENSG00000265888, ENSG00000266036, ENSG00000266086, ENSG00000266149, ENSG00000266227, ENSG00000266282, ENSG00000266304, ENSG00000266441, ENSG00000266473, ENSG00000266824, ENSG00000266865, ENSG00000266904, ENSG00000266929, ENSG00000266933,
ENSG00000266950, ENSG00000266953, ENSG00000266969, ENSG00000266978, ENSG00000267002, ENSG00000267036, ENSG00000267046, ENSG00000267059, ENSG00000267140, ENSG00000267144, ENSG00000267147, ENSG00000267165, ENSG00000267179, ENSG00000267188, ENSG00000267191, ENSG00000267228, ENSG00000267261, ENSG00000267265, ENSG00000267268, ENSG00000267280, ENSG00000267282, ENSG00000267299, ENSG00000267312, ENSG00000267314, ENSG00000267321,
ENSG00000267322, ENSG00000267325, ENSG00000267334, ENSG00000267340, ENSG00000267348, ENSG00000267359, ENSG00000267360, ENSG00000267395, ENSG00000267396, ENSG00000267416, ENSG00000267417, ENSG00000267446, ENSG00000267475, ENSG00000267477, ENSG00000267519, ENSG00000267533, ENSG00000267581, ENSG00000267598, ENSG00000267604, ENSG00000267640, ENSG00000267653, ENSG00000267658, ENSG00000267662, ENSG00000267676, ENSG00000267737,
ENSG00000267740, ENSG00000267750, ENSG00000267751, ENSG00000267778, ENSG00000267799, ENSG00000267827, ENSG00000267852, ENSG00000267858, ENSG00000267905, ENSG00000267952, ENSG00000267986, ENSG00000268061, ENSG00000268107, ENSG00000268133, ENSG00000268153, ENSG00000268173, ENSG00000268186, ENSG00000268230, ENSG00000268266, ENSG00000268364, ENSG00000268400, ENSG00000268582, ENSG00000268643, ENSG00000268723, ENSG00000268750,
ENSG00000268784, ENSG00000268790, ENSG00000268858, ENSG00000268889, ENSG00000268957, ENSG00000269019, ENSG00000269026, ENSG00000269032, ENSG00000269038, ENSG00000269054, ENSG00000269181, ENSG00000269303, ENSG00000269352, ENSG00000269460, ENSG00000269473, ENSG00000269514, ENSG00000269533, ENSG00000269580, ENSG00000269590, ENSG00000269646, ENSG00000269680, ENSG00000269737, ENSG00000269749, ENSG00000269859, ENSG00000269921,
ENSG00000269961, ENSG00000269968, ENSG00000270024, ENSG00000270069, ENSG00000270084, ENSG00000270136, ENSG00000270177, ENSG00000270257, ENSG00000270299, ENSG00000270316, ENSG00000270332, ENSG00000270344, ENSG00000270412, ENSG00000270419, ENSG00000270504, ENSG00000270512, ENSG00000270562, ENSG00000270604, ENSG00000270607, ENSG00000270634, ENSG00000270666, ENSG00000270673, ENSG00000270705, ENSG00000270761, ENSG00000270775,
ENSG00000270876, ENSG00000271002, ENSG00000271040, ENSG00000271099, ENSG00000271129, ENSG00000271173, ENSG00000271192, ENSG00000271200, ENSG00000271264, ENSG00000271335, ENSG00000271380, ENSG00000271404, ENSG00000271443, ENSG00000271538, ENSG00000271576, ENSG00000271581, ENSG00000271714, ENSG00000271727, ENSG00000271784, ENSG00000271853, ENSG00000271855, ENSG00000271857, ENSG00000271880, ENSG00000271888, ENSG00000271918,
ENSG00000271938, ENSG00000271949, ENSG00000271991, ENSG00000272057, ENSG00000272081, ENSG00000272086, ENSG00000272104, ENSG00000272139, ENSG00000272145, ENSG00000272146, ENSG00000272162, ENSG00000272172, ENSG00000272192, ENSG00000272195, ENSG00000272205, ENSG00000272250, ENSG00000272269, ENSG00000272273, ENSG00000272277, ENSG00000272282, ENSG00000272297, ENSG00000272384, ENSG00000272410, ENSG00000272438, ENSG00000272455,
ENSG00000272459, ENSG00000272476, ENSG00000272502, ENSG00000272523, ENSG00000272524, ENSG00000272525, ENSG00000272556, ENSG00000272562, ENSG00000272617, ENSG00000272619, ENSG00000272645, ENSG00000272647, ENSG00000272657, ENSG00000272662, ENSG00000272663, ENSG00000272677, ENSG00000272679, ENSG00000272692, ENSG00000272721, ENSG00000272734, ENSG00000272752, ENSG00000272772, ENSG00000272822, ENSG00000272853, ENSG00000272869,
ENSG00000272884, ENSG00000272888, ENSG00000272894, ENSG00000272916, ENSG00000272921, ENSG00000272931, ENSG00000272933, ENSG00000272967, ENSG00000272969, ENSG00000272980, ENSG00000272994, ENSG00000273004, ENSG00000273015, ENSG00000273025, ENSG00000273046, ENSG00000273049, ENSG00000273062, ENSG00000273084, ENSG00000273106, ENSG00000273129, ENSG00000273154, ENSG00000273155, ENSG00000273184, ENSG00000273217, ENSG00000273249,
ENSG00000273269, ENSG00000273270, ENSG00000273272, ENSG00000273297, ENSG00000273340, ENSG00000273341, ENSG00000273345, ENSG00000273432, ENSG00000273433, ENSG00000273472, ENSG00000273537, ENSG00000273571, ENSG00000273596, ENSG00000273623, ENSG00000273628, ENSG00000273654, ENSG00000273674, ENSG00000273677, ENSG00000273750, ENSG00000273784, ENSG00000273796, ENSG00000273908, ENSG00000273961, ENSG00000274259, ENSG00000274310,
ENSG00000274322, ENSG00000274430, ENSG00000274491, ENSG00000274547, ENSG00000274605, ENSG00000274647, ENSG00000274760, ENSG00000274798, ENSG00000274823, ENSG00000274845, ENSG00000274874, ENSG00000274919, ENSG00000274922, ENSG00000274934, ENSG00000274949, ENSG00000275011, ENSG00000275069, ENSG00000275198, ENSG00000275294, ENSG00000275315, ENSG00000275372, ENSG00000275406, ENSG00000275468, ENSG00000275515, ENSG00000275550,
ENSG00000275559, ENSG00000275589, ENSG00000275613, ENSG00000275630, ENSG00000275645, ENSG00000275646, ENSG00000275674, ENSG00000275693, ENSG00000275784, ENSG00000275919, ENSG00000275929, ENSG00000275945, ENSG00000275948, ENSG00000276048, ENSG00000276058, ENSG00000276087, ENSG00000276089, ENSG00000276116, ENSG00000276141, ENSG00000276185, ENSG00000276302, ENSG00000276426, ENSG00000276470, ENSG00000276609, ENSG00000276680,
ENSG00000276771, ENSG00000276784, ENSG00000276805, ENSG00000276949, ENSG00000276958, ENSG00000276991, ENSG00000277013, ENSG00000277072, ENSG00000277108, ENSG00000277119, ENSG00000277142, ENSG00000277269, ENSG00000277324, ENSG00000277357, ENSG00000277460, ENSG00000277502, ENSG00000277524, ENSG00000277583, ENSG00000277599, ENSG00000277602, ENSG00000277764, ENSG00000277766, ENSG00000277782, ENSG00000277830, ENSG00000277922,
ENSG00000277967, ENSG00000277981, ENSG00000277986, ENSG00000278013, ENSG00000278026, ENSG00000278050, ENSG00000278083, ENSG00000278144, ENSG00000278217, ENSG00000278404, ENSG00000278424, ENSG00000278454, ENSG00000278621, ENSG00000278678, ENSG00000278773, ENSG00000278822, ENSG00000278862, ENSG00000278876, ENSG00000278894, ENSG00000278901, ENSG00000278915, ENSG00000278922, ENSG00000278934, ENSG00000278952, ENSG00000278957,
ENSG00000278963, ENSG00000278966, ENSG00000278969, ENSG00000278982, ENSG00000278986, ENSG00000278993, ENSG00000278999, ENSG00000279035, ENSG00000279048, ENSG00000279069, ENSG00000279075, ENSG00000279086, ENSG00000279093, ENSG00000279095, ENSG00000279114, ENSG00000279126, ENSG00000279136, ENSG00000279140, ENSG00000279152, ENSG00000279161, ENSG00000279198, ENSG00000279212, ENSG00000279227, ENSG00000279243, ENSG00000279255,
ENSG00000279257, ENSG00000279259, ENSG00000279283, ENSG00000279300, ENSG00000279306, ENSG00000279329, ENSG00000279346, ENSG00000279354, ENSG00000279363, ENSG00000279368, ENSG00000279372, ENSG00000279393, ENSG00000279396, ENSG00000279407, ENSG00000279419, ENSG00000279422, ENSG00000279423, ENSG00000279444, ENSG00000279446, ENSG00000279473, ENSG00000279491, ENSG00000279504, ENSG00000279539, ENSG00000279543, ENSG00000279554,
ENSG00000279576, ENSG00000279584, ENSG00000279586, ENSG00000279601, ENSG00000279602, ENSG00000279605, ENSG00000279613, ENSG00000279628, ENSG00000279631, ENSG00000279637, ENSG00000279641, ENSG00000279673, ENSG00000279689, ENSG00000279691, ENSG00000279692, ENSG00000279694, ENSG00000279711, ENSG00000279725, ENSG00000279748, ENSG00000279753, ENSG00000279775, ENSG00000279785, ENSG00000279799, ENSG00000279809, ENSG00000279819,
ENSG00000279827, ENSG00000279840, ENSG00000279850, ENSG00000279865, ENSG00000279879, ENSG00000279884, ENSG00000279886, ENSG00000279889, ENSG00000279901, ENSG00000279925, ENSG00000279956, ENSG00000280004, ENSG00000280020, ENSG00000280032, ENSG00000280040, ENSG00000280046, ENSG00000280051, ENSG00000280087, ENSG00000280129, ENSG00000280132, ENSG00000280138, ENSG00000280152, ENSG00000280160, ENSG00000280161, ENSG00000280163,
ENSG00000280177, ENSG00000280186, ENSG00000280187, ENSG00000280211, ENSG00000280222, ENSG00000280233, ENSG00000280240, ENSG00000280262, ENSG00000280277, ENSG00000280302, ENSG00000280326, ENSG00000280331, ENSG00000280340, ENSG00000280347, ENSG00000280367, ENSG00000280406, ENSG00000280414, ENSG00000280417, ENSG00000280426, ENSG00000280440, ENSG00000280453, ENSG00000280530, ENSG00000280537, ENSG00000280554, ENSG00000280571,
ENSG00000280607, ENSG00000280717, ENSG00000280734, ENSG00000280778, ENSG00000280852, ENSG00000280893, ENSG00000280916, ENSG00000280987, ENSG00000281010, ENSG00000281137, ENSG00000281273, ENSG00000281311, ENSG00000281348, ENSG00000281501, ENSG00000281548, ENSG00000281620, ENSG00000281641, ENSG00000281655, ENSG00000281808, ENSG00000281873, ENSG00000281880, ENSG00000282100, ENSG00000282278, ENSG00000282413, ENSG00000282501,
ENSG00000282527, ENSG00000282682, ENSG00000282827, ENSG00000282836, ENSG00000282870, ENSG00000282933, ENSG00000282988, ENSG00000282995, ENSG00000282996, ENSG00000283010, ENSG00000283023, ENSG00000283064, ENSG00000283108, ENSG00000283117, ENSG00000283143, ENSG00000283151, ENSG00000283156, ENSG00000283179, ENSG00000283189, ENSG00000283201, ENSG00000283208, ENSG00000283224, ENSG00000283233, ENSG00000283263, ENSG00000283299,
ENSG00000283321, ENSG00000283332, ENSG00000283338, ENSG00000283368, ENSG00000283390, ENSG00000283485, ENSG00000283515, ENSG00000283529, ENSG00000283549, ENSG00000283563, ENSG00000283580, ENSG00000283590, ENSG00000283618, ENSG00000283619, ENSG00000283620, ENSG00000283635, ENTPD1, ENTPD1-AS1, ENTPD2, ENTPD3, ENTPD3-AS1, ENTPD5, ENTPD6, ENTPD7, ENTPD8,
ENTR1, ENTREP1, ENTREP2, ENTREP3, ENY2, EOGT, EOLA1, EOLA1-DT, EOLA2, EOLA2-DT, EOMES, EP300, EP400, EP400P1, EPAS1, EPB41L2, EPB41L5, EPC1, EPC1-AS1, EPC2, EPCAM, EPCIP-AS1, EPDR1, EPG5, EPHA10,
EPHA2, EPHA3, EPHA4, EPHA5, EPHA5-AS1, EPHA6, EPHA7, EPHB1, EPHB2, EPHB4, EPHB6, EPHX1, EPHX2, EPHX3, EPIST, EPM2A, EPM2A-DT, EPM2AIP1, EPN1, EPN2, EPN3, EPOR, EPPK1, EPRS1, EPS15,
EPS15-AS1, EPS15L1, EPS8, EPS8L1, EPS8L2, EPSTI1, ERAL1, ERAP1, ERAP2, ERBB2, ERBB3, ERBIN, ERC1, ERC2, ERCC1, ERCC2, ERCC3, ERCC5, ERCC6, ERCC6L2, ERCC6L2-AS1, ERCC8, EREG, ERF, ERG,
ERG28, ERGIC1, ERGIC2, ERGIC3, ERH, ERI2, ERICH1, ERICH5, ERICH6, ERICH6-AS1, ERLEC1, ERLIN1, ERLIN2, ERMAP, ERMARD, ERMP1, ERN1, ERO1A, ERO1B, ERP29, ERP44, ERV3-1, ERVFRD-1, ERVK3-1, ESAM,
ESAM-AS1, ESCO1, ESCO2, ESD, ESF1, ESPL1, ESPN, ESR1, ESR2, ESRP1, ESRP2, ESRRA, ESRRG, ESYT1, ESYT2, ETF1, ETFA, ETFB, ETFBKMT, ETFDH, ETFRF1, ETNK1-DT, ETNPPL, ETS1, ETS2,
ETV1, ETV2, ETV3, ETV4, ETV5, ETV6, ETV7, EVA1A, EVA1B, EVA1C, EVI2A, EVI5, EWSAT1, EWSR1, EXD1, EXD2, EXD3, EXO1, EXO5, EXOC1, EXOC1L, EXOC3, EXOC3L1, EXOC4, EXOC5,
EXOC7, EXOC8, EXOG, EXOSC1, EXOSC10, EXOSC2, EXOSC3, EXOSC4, EXOSC5, EXOSC6, EXOSC7, EXOSC8, EXOSC9, EXT1, EXT2, EXTL2, EXTL3, EXTL3-AS1, EYA1, EYA2, EYA3, EZH2, EZR, EZR-AS1, F11,
F11R, F12, F2RL2, F3, F7, F8, FA2H, FAABTP, FAAH, FAAP100, FAAP20, FAAP24, FABP3, FABP5, FABP5P3, FABP5P5, FABP6, FADS1, FADS2, FADS3, FADS6, FAF1, FAF2, FAH, FAHD1,
FAIM, FALEC, FAM107B, FAM110A, FAM110B, FAM111A, FAM114A1, FAM114A2, FAM117A, FAM117B, FAM120A, FAM120AOS, FAM120B, FAM120C, FAM124B, FAM131A, FAM131B, FAM131B-AS2, FAM133A, FAM133B, FAM133GP, FAM135A, FAM135A-AS1, FAM135B, FAM13A,
FAM13B, FAM13C, FAM149A, FAM149B1, FAM151B, FAM151B-DT, FAM156A, FAM161A, FAM161B, FAM162A, FAM163A, FAM167A, FAM168A, FAM168B, FAM169A, FAM171A2, FAM171B, FAM174A, FAM174A-DT, FAM174B, FAM174C, FAM177B, FAM178B, FAM180A, FAM181B,
FAM184A, FAM184B, FAM185A, FAM187A, FAM193A, FAM193B, FAM199X, FAM204A, FAM20A, FAM20B, FAM20C, FAM216A, FAM217A, FAM217B, FAM219B, FAM21EP, FAM220A, FAM221A, FAM221B, FAM222A, FAM222B, FAM227A, FAM227B, FAM228B, FAM229A,
FAM229B, FAM234A, FAM234B, FAM241B, FAM24B, FAM32A, FAM3A, FAM3C, FAM43A, FAM43B, FAM47E, FAM47E-STBD1, FAM50A, FAM53B, FAM76A, FAM76B, FAM78A, FAM78B, FAM81A, FAM86EP, FAM86GP, FAM86HP, FAM86JP, FAM87B, FAM8A1,
FAM90A10P, FAN1, FANCA, FANCB, FANCD2, FANCG, FANCI, FANCL, FANCM, FANK1, FAR1, FAR2, FAR2P2, FARP1, FARP2, FARS2, FARS2-AS1, FARSA, FARSB, FAS, FASN, FASTK, FASTKD3, FASTKD4, FAT1,
FAT4, FAU, FAXC, FAXDC2, FBH1, FBL, FBLIM1, FBLL1, FBLN2, FBLN5, FBN1, FBN1-DT, FBN2, FBN3, FBP1, FBRS, FBRSL1, FBXL12, FBXL13, FBXL14, FBXL15, FBXL16, FBXL17, FBXL18, FBXL19,
FBXL19-AS1, FBXL2, FBXL20, FBXL3, FBXL5, FBXL6, FBXL7, FBXL8, FBXL9P, FBXO10, FBXO11, FBXO15, FBXO16, FBXO17, FBXO21, FBXO22, FBXO24, FBXO27, FBXO28, FBXO30, FBXO31, FBXO33, FBXO34, FBXO34-AS1, FBXO36,
FBXO38, FBXO4, FBXO40, FBXO42, FBXO43, FBXO46, FBXO48, FBXO5, FBXO6, FBXO7, FBXO8, FBXO9, FBXW11, FBXW4P1, FBXW5, FBXW7, FBXW8, FBXW9, FCF1, FCGR2A, FCGRT, FCHO1, FCHO2, FCHSD1, FCHSD2,
FCMR, FCRL6, FCRLA, FCRLB, FCSK, FDFT1, FDPS, FDPSP9, FDXACB1, FDXR, FECH, FEM1B, FEN1, FENDRR, FER, FER1L4, FERMT1, FERMT2, FERMT3, FERRY3, FES, FEV, FEZF1, FEZF1-AS1, FEZF2,
FFAR4, FGD4, FGD5-AS1, FGD6, FGF10, FGF10-AS1, FGF11, FGF12, FGF12-AS2, FGF13-AS1, FGF14, FGF14-AS2, FGF14-IT1, FGF18, FGF2, FGF20, FGF3, FGF4, FGF5, FGFBP3, FGFBP3-AS1, FGFR1, FGFR1OP2, FGFR2, FGFR3,
FGFR3P4, FGFR4, FGFRL1, FGGY, FGL1, FH, FHAD1, FHDC1, FHIP1A, FHIP1A-DT, FHIP1B, FHIP2A, FHIP2B, FHIT, FHL1P1, FHL2, FHL3, FHOD1, FHOD3, FHP1, FIBCD1, FIBIN, FIBP, FIG4, FIGN,
FIGNL1, FILIP1, FILIP1L, FIP1L1, FIRRE, FIRRM, FIS1, FITM2, FIZ1, FJX1, FKBP10, FKBP11, FKBP14, FKBP15, FKBP1A, FKBP1B, FKBP2, FKBP3, FKBP4, FKBP5, FKBP7, FKBP8, FKBPL, FKRP, FLAD1,
FLCN, FLI1, FLII, FLJ13224, FLJ30679, FLJ33534, FLJ38576, FLJ46284, FLNA, FLNB, FLNC, FLNC-AS1, FLOT1, FLOT2, FLRT2, FLRT2-AS1, FLT3, FLT4, FLVCR1, FLVCR1-DT, FLVCR2, FLYWCH1-AS1, FLYWCH2, FMC1, FMC1-LUC7L2,
FMN1, FMNL1, FMNL3, FMO5, FMO7P, FMR1-AS1, FN1, FN3K, FN3KRP, FNBP1L, FNBP4, FNDC3A, FNDC3B, FNDC4, FNIP1, FNIP2, FNTA, FNTB, FO704657.1, FOCAD, FOCAD-AS1, FOLH1, FOS, FOSB, FOSL1,
FOSL2, FOSL2-AS1, FOXA1, FOXA2, FOXA3, FOXB2, FOXC2, FOXD1, FOXD2, FOXD2-AS1, FOXD3-AS1, FOXE1, FOXF1, FOXF2, FOXG1, FOXI1, FOXI2, FOXI3, FOXJ2, FOXJ3, FOXK1, FOXK2, FOXL1, FOXL2, FOXL2NB,
FOXM1, FOXN2, FOXN3, FOXN3-AS1, FOXO3, FOXO4, FOXP1, FOXP2, FOXP4, FOXP4-AS1, FOXQ1, FOXRED1, FPGS, FPGT, FPGT-TNNI3K, FRA10AC1, FRAS1, FRAT1, FRAT2, FREM1, FREM3, FRG1, FRG1-DT, FRG1BP, FRG1FP,
FRG1HP, FRK, FRMD3, FRMD4A, FRMD4B, FRMD5, FRMD6, FRMD6-AS1, FRMD8, FRMPD1, FRMPD4, FRRS1, FRS2, FRS3, FRY, FRYL, FSAF1, FSCN1, FSCN2, FSCN3, FSD1L, FSIP1, FST, FSTL1, FSTL3,
FSTL5, FTCD, FTH1, FTL, FTLP20, FTO, FTSJ1, FTSJ3, FTX, FUBP1, FUBP3, FUCA1, FUCA2, FUNDC1, FUNDC2, FURIN, FUS, FUT2, FUT8, FUT9, FUZ, FXN, FXYD2, FXYD5, FXYD6,
FXYD7, FYN, FYRD1, FYTTD1, FZD1, FZD10-AS1, FZD2, FZD4, FZD4-DT, FZD6, FZD7, FZD8, FZD9, FZR1, G2E3, G3BP1, G3BP2, G6PC3, G6PD, GAA, GAB1, GAB2, GAB4, GABARAP, GABARAPL1,
GABARAPL2, GABARAPL3, GABBR1, GABBR2, GABPA, GABPB1, GABPB2, GABRA1, GABRA2, GABRA5, GABRB1, GABRB2, GABRB3, GABRG2, GACAT2, GAD1, GAD2, GADD45A, GADD45B, GADD45G, GADD45GIP1, GAK, GAL3ST3, GAL3ST4, GALC,
GALE, GALK1, GALK2, GALM, GALNS, GALNT1, GALNT10, GALNT11, GALNT12, GALNT13, GALNT14, GALNT17, GALNT18, GALNT2, GALNT3, GALNT4, GALNT6, GALNT7, GALNT7-DT, GALNTL5, GALNTL6, GALR1, GALR2, GALT, GAMT,
GAN, GANAB, GANC, GAP43, GAPDH, GAPLINC, GAPVD1, GAR1, GAR1-DT, GAREM1, GAREM2, GARIN1A, GARIN5A, GARNL3, GARRE1, GARS1, GART, GAS1, GAS2, GAS5, GAS6-DT, GAS7, GASK1A, GASK1B, GASK1B-AS1,
GATA2, GATA3, GATA3-AS1, GATA4, GATA5, GATA6, GATA6-AS1, GATAD2A, GATAD2B, GATB, GATC, GATD1, GATD1-DT, GATM, GAU1, GBA1, GBA1LP, GBA2, GBE1, GBX2, GBX2-AS1, GCA, GCAT, GCC2, GCC2-AS1,
GCDH, GCFC2, GCGR, GCH1, GCHFR, GCK, GCLC, GCLM, GCN1, GCNT1, GCNT2, GCNT3, GCSH, GDA, GDAP1, GDAP2, GDE1, GDF15, GDF5, GDF6, GDF7, GDF9, GDI1, GDI2, GDNF,
GDPD1, GDPD4, GDPD5, GDPGP1, GEM, GEMIN4, GEMIN5, GEMIN6, GEMIN7, GEMIN8, GEN1, GET1, GET3, GET4, GFER, GFI1, GFI1B, GFM2, GFOD1, GFOD2, GFOD3P, GFPT1, GFPT2, GFRA1, GFRA2,
GFRA3, GFUS, GGA1, GGA2, GGA3, GGACT, GGCTP1, GGCX, GGH, GGN, GGNBP2, GGPS1, GGT7, GGTA1, GHDC, GHET1, GHITM, GHR, GHRHR, GID4, GID8, GIGYF2, GIHCG, GIMAP2, GIN1,
GINM1, GINS1, GINS2, GINS3, GIPC1, GIPC2, GIPR, GIT2, GJA1, GJB6, GJC1, GJD2, GJD2-DT, GK, GK5, GKAP1, GLA, GLB1, GLB1L, GLB1L3, GLCCI1, GLCE, GLDC, GLE1, GLG1,
GLI1, GLI2, GLI3, GLI4, GLIDR, GLIPR1, GLIPR1L1, GLIPR1L2, GLIPR2, GLIS2, GLIS3, GLMN, GLMP, GLOD4, GLRA3, GLRX, GLRX2, GLRX3, GLRX5, GLS, GLT8D1, GLT8D2, GLTC1, GLTP, GLUD1,
GLUD1P2, GLUD1P3, GLUL, GLYATL1, GLYATL2, GLYCTK, GLYR1, GMCL1, GMDS, GMDS-DT, GMEB1, GMEB2, GMFB, GMFG, GMIP, GMNC, GMNN, GMPPA, GMPPB, GMPR2, GMPS, GNA11, GNA13, GNA14, GNA15,
GNA15-DT, GNAI1, GNAI2, GNAI3, GNAL, GNAO1, GNAO1-DT, GNAQ, GNAS, GNAS-AS1, GNAT2, GNAZ, GNB1, GNB1-DT, GNB1L, GNB2, GNB4, GNB5, GNE, GNG12, GNG12-AS1, GNG2, GNG3, GNG4, GNG5,
GNL1, GNL2, GNL3, GNPAT, GNPDA1, GNPNAT1, GNPTAB, GNPTG, GNRHR2, GNS, GOLGA1, GOLGA2, GOLGA2P5, GOLGA3, GOLGA4, GOLGA4-AS1, GOLGA5, GOLGA7, GOLGA8B, GOLGA8M, GOLGB1, GOLIM4, GOLM2, GOLPH3, GOLPH3L,
GOLT1A, GOLT1B, GON4L, GON7, GOPC, GORAB, GORAB-AS1, GORASP1, GORASP2, GOSR1, GOSR2, GOT1, GOT1-DT, GP6, GPA33, GPAA1, GPALPP1, GPAM, GPANK1, GPAT3, GPAT4, GPATCH11, GPATCH2, GPATCH2L, GPATCH3,
GPATCH4, GPATCH8, GPBP1, GPBP1L1, GPC1, GPC1-AS1, GPCPD1, GPD2, GPER1, GPHN, GPHRA, GPHRB, GPI, GPLD1, GPM6A, GPM6B, GPN1, GPN2, GPN3, GPNMB, GPR107, GPR108, GPR12, GPR132, GPR137,
GPR137B, GPR137C, GPR143, GPR15, GPR155, GPR156, GPR157, GPR158, GPR158-AS1, GPR160, GPR161, GPR162, GPR17, GPR173, GPR176, GPR176-DT, GPR19, GPR199P, GPR26, GPR27, GPR35, GPR37, GPR37L1, GPR6, GPR63,
GPR85, GPRACR, GPRC5A, GPRC5B, GPRC5C, GPRIN1, GPRIN2, GPS1, GPS2, GPSM2, GPSM3, GPT2, GPX1, GPX4, GPX8, GRAMD1A, GRAMD1B, GRAMD1C, GRAMD2B, GRB10, GRB14, GRB2, GRB7, GREB1, GREB1L,
GREB1L-DT, GREM1, GREM1-AS1, GRHL2, GRHL2-DT, GRHL3, GRHPR, GRIA1, GRIA4, GRID1-AS1, GRID2, GRIK1, GRIN1, GRIN2A, GRIN2B, GRIN2D, GRINA, GRIP1, GRIPAP1, GRK3, GRK3-AS1, GRK4, GRK5, GRK6, GRM1,
GRM2, GRM3, GRM7, GRM8, GRN, GRP, GRPEL1, GRPEL2, GRSF1, GRTP1-AS1, GRWD1, GS1-24F4.2, GSAP, GSDMD, GSDME, GSE1, GSEC, GSK3A, GSK3B, GSK3B-DT, GSKIP, GSN, GSPT1, GSPT2, GSR,
GSTA4, GSTCD, GSTM2, GSTM3, GSTM4, GSTM5, GSTO1, GSTO2, GSTP1, GSTZ1, GTF2A1, GTF2A1-AS1, GTF2B, GTF2E1, GTF2E2, GTF2F1, GTF2F2, GTF2H1, GTF2H2C, GTF2H3, GTF2H4, GTF2H5, GTF2I, GTF2IRD1, GTF2IRD1P1,
GTF3C1, GTF3C2, GTF3C2-AS2, GTF3C3, GTF3C4, GTF3C5, GTF3C6, GTPBP1, GTPBP2, GTPBP3, GTPBP4, GTPBP6, GTPBP8, GTSE1, GTSE1-DT, GTSF1, GTSF1L, GUCD1, GUCY1A1, GUCY1A2, GUCY2C, GUK1, GULP1, GUSB, GUSBP11,
GUSBP2, GUSBP5, GVINP2, GVQW3, GXYLT1, GXYLT2, GYG1, GYPA, GYPC, GYPE, GYS1, GZF1, H1-10, H1-3, H1-9P, H2AC10P, H2AC11, H2AC12, H2AC13, H2AC14, H2AC15, H2AC16, H2AC17, H2AC20, H2AC21
